Organism: Macaca mulatta
Source: Gene Ontology annotations
Aspect: biological process
Evidence codes: IEA electronic annotation

Genes annotated directly (2):
- RAD51AP1 (RAD51 associated protein 1): involved in, IEA
- REDIC1 (regulator of DNA class I crossover intermediates 1): involved in, IEA

GO term: positive regulation of reciprocal meiotic recombination
Any process that increases the frequency, rate or extent of recombination during meiosis. Reciprocal meiotic recombination is the cell cycle process in which double strand breaks are formed and repaired through a double Holliday junction intermediate.
Identifier: GO:0010845
Parent terms: is a regulation of reciprocal meiotic recombination; is a positive regulation of meiotic nuclear division; is a positive regulation of DNA recombination
Regulates: positively regulates reciprocal meiotic recombination
